Organism: Macaca mulatta
Source: Gene Ontology annotations
Aspect: molecular function
Evidence codes: IEA electronic annotation

Genes annotated directly (3):
- SRSF5 (serine and arginine rich splicing factor 5): enables, IEA
- SON (SON DNA and RNA binding protein): enables, IEA
- RBM39 (RNA binding motif protein 39): enables, IEA

GO term: RS domain binding
Binding to an RS domain of a protein; RS domains are usually highly phosphorylated and characterized by the presence of arginine (R)/serine (S) dipeptides. The RS domain promotes protein-protein interactions and directs subcellular localization and, in certain situations, nucleocytoplasmic shuttling of individual SR proteins. They also play a role in splicing.
Identifier: GO:0050733
Parent terms: is a protein domain specific binding
